GO term: negative regulation of mitotic DNA replication initiation
Species: Homo sapiens
Database: Gene Ontology annotations
Description: Any process that stops, prevents or reduces the frequency, rate or extent of DNA replication initiation involved in mitotic DNA replication.
Identifier: GO:1903467
Synonyms: down regulation of DNA replication initiation involved in mitotic cell cycle DNA replication; down regulation of DNA replication initiation involved in mitotic DNA replication; down-regulation of DNA replication initiation involved in mitotic cell cycle DNA replication; down-regulation of DNA replication initiation involved in mitotic DNA replication; downregulation of DNA replication initiation involved in mitotic cell cycle DNA replication; downregulation of DNA replication initiation involved in mitotic DNA replication
Parent terms: is a negative regulation of DNA-templated DNA replication initiation; is a negative regulation of mitotic cell cycle DNA replication; is a regulation of mitotic DNA replication initiation
Regulates: negatively regulates mitotic DNA replication initiation
Aspect: biological process
Evidence codes: IDA direct assay

Genes annotated directly (1):
- GMNN (geminin DNA replication inhibitor): involved in, IDA PMID:11125146
